Organism: Drosophila melanogaster
Source: Gene Ontology annotations
Aspect: biological process
Evidence codes: IBA biological aspect of ancestor; IMP mutant phenotype

Genes annotated directly (5):
- larp (La related protein): involved in, IMP PMID:35413237
- me31B (maternal expression at 31B): involved in, IMP PMID:17178403
- orb (oo18 RNA-binding protein): involved in, IBA
- orb2 (orb2): involved in, IBA
- Pink1 (PTEN-induced putative kinase 1): involved in, IMP PMID:30772175

Further genes annotated to more specific terms (1):
CG12384

GO term: negative regulation of cytoplasmic translation
Any process that stops, prevents or reduces the frequency, rate or extent of cytoplasmic translation.
Identifier: GO:2000766
Parent terms: is a negative regulation of translation; is a regulation of cytoplasmic translation
Regulates: negatively regulates cytoplasmic translation
Child terms with annotated genes: cytosolic ribosome hibernation (1)
